Transcription factor: ONECUT3 (one cut homeobox 3)
Species: Homo sapiens
Database: ChEA3 tissue library, upper GI
Content: genes co-expressed with the factor in samples of this tissue

Co-expressed genes (300):
AVL9 RP11-38O23.4 SRGAP1 RP11-229P13.2 RP11-484L7.1 RP11-694O4.1 PCDHB1 SYT14 RP11-354K4.1 PLD5 SPATA17 ATAD3C TRABD2A NMD3 SCIN RP11-290O12.1 SLC25A48 SLC3A1 SIX3 RP11-617J18.1 DCD CDIN1 PCNX2 FADS3 PLA2G4C
ZNF26 KAT7 MIA2 ZNF7 RIC8B MYOG NTNG1 SLC2A4 RP5-928E24.4 PGBD4 ZNHIT1 OSBPL6 BICC1 OR9Q1 ME2 GRIN2A RP11-93O17.2 SHOX L2HGDH TPH1 SLX4IP GTF2IP13 RP11-628J14.1 LRRC69 IREB2
MIXL1 ZNF397 SLC60A2P1 CACNA1A AC006509.7 GPM6A GCNT4 TRIM41 ZNF268 ARHGEF26 CCNI2 WIPF3 SCYL3 PRRG3 PCDHGA10 ARID3A ZNF280B TNRC6B BTN3A2 ADAM17 CADPS RP13-643D4.1 CHST12 WDR43 CARD8
PLCE1 SDC3 PLEKHA3 TMTC3 PCDHA5 TTC39C SLC35G3 EEF1A1P31 USP8 NR6A1 RP11-24B13.2 MTATP8P1 ORC6 MSR1 PPARA TMEM106B SPATA4 ASB8 FOXP1 TTC19 APOBEC3D AC008810.1 AL135745.1 SLC13A5 TNIP3
RP11-179A10.2 B3GAT2 COX7B ZNF100 USF1 SPAG11A LCMT2 RIT1 GBP1P1 RP5-994D16.11 LYPD4 LMOD3 CTD-2299E8.1 UBE2W MIMS1 NEUROD2 PPM1N MMAB SLC30A7 ZNF70 ADH6 KRTAP10-2 RP11-536C10.14 SINHCAFP3 PRCP
RPSAP48 RP11-480O10.2 SLC25A45 RAPGEF4 FGF8 CPEB1 SAG RDH11 STPG1 AP000936.5 SLITRK2 RP11-154D6.2 AC004386.4 MIX23 GABBR2 AC000367.1 ZBTB20 SCAND2P HEPACAM UBXN6 UGT2B11 PARD6B ZNF688 RP11-334E6.2 RIC3
IL5RA CTD-2062F14.2 CCL5 NPM1P40 ELMO2P1 SLITRK4 ZNF414 CA14 PDK1 MACC1 RILPL1 HTATSF1P1 APOOL GIGYF1 ZBTB8B SULT1A1 GOLGA6L16P AC073333.1 MTO1 PTEN CPB1 LYRM1 CNTLN ADD2 AC018865.11
SCLY EMX2 LINC02694 FBXL18 FAM107A MRPL40P1 REX1BD PIAS2 RP11-535I24.2 ZNF426 IGKV2-19 HTN1 AC009474.1 RP1-172B20.6 TTC39B HS3ST1 RPL15P4 PLA2R1 VRK3 PRRT2 KCNV1 SLC24A2 EYA1 AP000344.4 RP11-325O24.5
SENP5 GJD2 HMGN1P14 RP11-393K19.1 SCRG1 RPS6KA5 PSMB9 MAEA CRB1 HNRNPA1P40 TRBVB OR52J2P GPR35 BPNT1 OR2B3 DPP6 MARCKSL1P2 SHH MAGEB5 MTHFD2P1 SLC4A8 SP100 RP11-451G4.2 RP1-32I10.11 TRIM53CP
AC016831.6 NABP1 KLLN RPS6P12 EFR3B ST8SIA1 CSMD1 MCF2L2 OR10Q1 RPGRIP1 GDPGP1 CFAP69 CHMP3 SHISA9 AC007322.7 FYB2 NUPR1 CAMK2B ACBD7 ASB3 CTC-571O20.1 RNASEH2B CFAP54 SOCS2 AC073065.3
RP11-5C23.4 ETFBKMT TRIM60P17 LRTM1 TFDP2 RPL21P106 TRAF3IP2 RP1-69E11.3 TULP4 ANKRD1 CTD-2195M18.2 ZC3H11D PPIAL4G GS1-124K5.9 RP11-358L22.2 AC005522.6 RAD51C EFCAB11 KRTAP10-1 RP13-93L13.2 MMP27 MYO15A KLHL34 FKBP9P1 EIF4E
MRPS21P7 TBC1D7 BRI3P1 SRGAP2B KCNJ3 GRAMD4P3 SNX27 TRBV10-2 SOX11 CA5A REXO1L6P SRSF6 AC109486.1 TPH2 RP11-483E23.2 RP11-642E20.3 LYZL4 RBM22P2 RP5-891H21.5 FBXO33 YIPF4 RP11-472E5.3 LLNLF-187D8.1 ZNF527 HNRNPA1P54
